Organism: Homo sapiens
Source: miEAA, miRBase Seed family mature

microRNAs (1):
- hsa-miR-4289

microRNA set: CAUUGUG
